Organism: Schizosaccharomyces pombe
Source: Gene Ontology annotations
Aspect: biological process
Evidence codes: IEA electronic annotation

Genes annotated directly (1):
- mrs1 (arginine--tRNA (Arg) ligase Rrs1/Mrs1): involved in, IEA

GO term: arginyl-tRNA aminoacylation
The process of coupling arginine to arginyl-tRNA, catalyzed by arginyl-tRNA synthetase. The arginyl-tRNA synthetase is a class-I synthetase. The activated amino acid is transferred to the 2'-OH group of an alanine accetping tRNA. The 2'-O-aminoacyl-tRNA will ultimately migrate to the 3' position via transesterification.
Identifier: GO:0006420
Parent terms: is a tRNA aminoacylation for protein translation
